Megangulus venulosus: curated Gene Ontology annotations
Source: UniProt-GOA
Evidence codes: IDA direct assay

toxin catabolic process (biological process, GO:0009407)
- P86101 (Sulfocarbamoylase-1): involved in, IDA PMID:18599388

hydrolase activity, acting on ester bonds (molecular function, GO:0016788)
- P86101: enables, IDA PMID:18599388
